BACH2 human tf ARCHS4 coexpression
Homo sapiens, Enrichr library ARCHS4 TFs Coexp

Set type: genes whose expression correlates most with the named gene across public RNA-seq samples
Resource: http://amp.pharm.mssm.edu/archs4

Genes (299):
SLITRK2, TRABD2A, WIPF3, LRRC37A, TLR10, CD19, GTF2IP13, DGKD, RP11-473P24.2, RASGRP2, GRAPL, ZSWIM1, SP110, SIX3, RP11-694O4.1, BTN3A2, DCX, TAGAP, MAP1B, CHMP7, RAPGEF6, RP11-324H7.1, KCNJ2, STK4, HIVEP2,
CYFIP2, RUBCNL, FCRL1, NOG, DTX1, RP5-928E24.4, ZNF414, SP140L, ZNF26, NLRC3, CEP41, GFOD1, CCDC88C, GJD2, CTD-2299E8.1, PLEKHA3, SYNE2, FCRL2, USP49, ARK2C, NIBAN3, UBTFL9, DNTT, AFF3, TNRC6B,
ONECUT3, MDM4, CTB-133G6.1, CD72, SCAND2P, MIXL1, HVCN1, FOXP1, CHCHD4P3, IL7R, C10orf67, ITGAL, AC008686.1, CXCR4, GPLD1, QTMAN, CD79A, CCDC69, CNR2, RSKR, UBASH3A, CMB9-22P13.1, LY9, RHOH, MEMO1,
FCRLA, CEP43, SLITRK4, CYB561A3, CD37, MARCKSL1P2, HTATSF1P1, FYN, RASGRP1, POU1F1, PSD4, BICDL1, GTF2H5, IL4R, RPSAP48, SYNRG, RP11-484L7.1, PPM1K, AMER2, ZNF101, HLA-DOB, RNF150, CD28, OR13A1, SHOX,
ETS1, CLEC2D, RP11-354K4.1, Z97634.3, KLLN, KMT2E, RP11-111M22.2, EVL, NOVA2, PCDHA5, HEPACAM, IKZF1, CPEB1, TMC8, SLFN12L, RASA2, KMT2A, SPATA17, TNFSF13B, SP100, GCM1, HS3ST1, GBP1P1, PLD5, PTPRC,
TCF7, RP11-24B13.2, CTD-2062F14.2, CCNI2, NFATC3, MLLT3, XKR4, NBEA, ARHGEF26, NTNG1, CELF2, CENPUP2, AC006509.7, TCL1A, NLRP1, PDZD7, BCL11B, RP11-628J14.1, ITK, LINS1, EYA1, ZNF302, BTLA, VPREB3, APOBEC3D,
CXCR5, ATAD3C, GPM6A, ANKRD12, SPATA4, RALGPS2, ANAPC10P1, CTD-2349P21.1, KLF2, RAB41, ARIH1, BMPR1B, KAT6A, BTBD7P1, SLC25A48, LYPD4, SP140, CD79B, NPFFR1, RAB12, SLC60A2P1, NUGGC, IRAG2, UBE2J1, GVINP1,
CRLF3, SCYL3, VDAC1P8, MARK1, IRF1, SIAH3, GMFB, KIF21B, TMEM131L, CARMIL2, PRDM2, PHC3, PARP15, SLC35G5, OSBPL9P4, AKNA, PCDHB1, RAG2, ANK3, RNF122, ZC3H8, NEK8, PAK5, RP4-569D19.5, CD5,
ANKRD44, HNRNPA1P54, FCMR, CD6, RP11-179A10.2, SFI1, FAM53B, TTC28, CCR4, ZNF578, PAG1, NABP1, BPNT1, ALDH5A1, CNNM2, FCRL3, ARID4B, TOP2B, SSH2, RP11-154D6.2, BCL2, LMOD3, RP11-229P13.2, KLF12, CLEC17A,
FLT3LG, RCSD1, RASSF6, POU2F2, IGHV5-78, LEF1, FAM124A, BANK1, CD3E, CTD-2207O23.3, LRTM1, NEUROD2, ZC3H12D, SLITRK5, IKZF3, DOCK8, CNOT6L, DPP6, ANKRD36BP2, APBB1IP, SLC25A45, HYCC2, CD22, IGHD, ZNF688,
PIK3CD, NCKAP1L, MS4A1, TMPOP2, RP11-113I24.1, WIPF1, RHD, PLEKHA2, BTG1, BLK, SEMA4D, SEPTIN6, SLC2A4, PRKX, GNG2, SRGAP1, RP11-617J18.1, GPR35, VRK3, RP11-93O17.2, RP11-564A8.8, ZBTB8A, KCNJ3, SNX29P2, CHST5,
TRIM38, GATAD2B, NSD3, INA, ATM, MTHFD2P1, PRKCH, AVL9, CARD11, ZNF333, RUFY2, PGBD4, RBL2, RP11-290O12.1, DDX6, ME2, TNFRSF13C, PDE7A, BPTF, HMGN1P14, RIPOR2, DNASE1, KCNA3, SH2D4B
